Organism: Homo sapiens
Source: miEAA, NPInter mature

microRNAs (40):
- hsa-miR-1184
- hsa-miR-1204
- hsa-miR-1226-3p
- hsa-miR-1237-3p
- hsa-miR-124-3p
- hsa-miR-1248
- hsa-miR-1304-5p
- hsa-miR-1827
- hsa-miR-1910-5p
- hsa-miR-1915-3p
- hsa-miR-219a-2-3p
- hsa-miR-22-3p
- hsa-miR-2355-5p
- hsa-miR-3147
- hsa-miR-3151-5p
- hsa-miR-3154
- hsa-miR-3177-3p
- hsa-miR-3189-3p
- hsa-miR-323b-3p
- hsa-miR-329-3p
- hsa-miR-362-3p
- hsa-miR-376a-3p
- hsa-miR-376b-3p
- hsa-miR-4281
- hsa-miR-4287
- hsa-miR-4298
- hsa-miR-4300
- hsa-miR-431-3p
- hsa-miR-4322
- hsa-miR-433-3p
- hsa-miR-485-3p
- hsa-miR-486-3p
- hsa-miR-542-3p
- hsa-miR-602
- hsa-miR-615-3p
- hsa-miR-623
- hsa-miR-639
- hsa-miR-645
- hsa-miR-762
- hsa-miR-920

microRNA set: CRIP2
